ELF3 (E74 like ETS transcription factor 3)
Homo sapiens, ChEA3 tissue library, hematopoietic

Content: genes co-expressed with the factor in samples of this tissue

Co-expressed genes (300):
SYNPO2L CA5A HAMP MOGAT3 TSPAN10 SH2D3A RERG SLC28A2 HAP1 SSTR2 TCF23 NPFFR1 PLPP2 RP11-15G8.1 PDE4C MOBP AC092933.4 TACC2 RP11-617J18.1 CDKL5 YWHAQP5 FBLIM1 DENND2A SYT12 SCRG1
ZNF382 ATP6V0D2 ZNF713 RP11-2I17.1 P2RX5-TAX1BP3 RP11-44F14.1 MYO15A PCDHB1 PLA2G4C SVOP FBXO27 FUT2 USHBP1 RP11-286N22.8 CFAP74 GAREM2 GGT6 APOF CTRC RP1-202I21.3 CTB-147N14.7 RP11-564H18.1 ADAMTS4 MTFMT AC009947.2
RP11-75A5.1 AC010154.2 ELOCP17 SLC25A1P2 AC063956.1 AC063956.2 ELOCP4 RP11-468N14.3 RP11-529J17.5 FXYD6P3 RP11-17E15.1 RP11-627K11.5 IGHVII-62-1 AC005042.1 AC006499.9 AC007322.5 AC008622.1 AC008641.1 AC011380.1 AC012363.1 AC016734.1 AC018902.1 AC022210.1 AC026449.1 AC055866.1
AC069499.1 AC073130.2 AC091304.1 AC098784.1 AC104581.1 AC105009.1 AC126407.1 AL049872.1 AL138751.1 AL158839.1 AL356135.1 AP001888.1 CR759815.1 CR847794.1 CT476828.15 CT476828.7 CT476828.8 CTD-2031P19.4 GU182354.5 GU182358.3 HCG19P IGHD1-1 IGHD1-14 IGHD1-20 IGHD1-26
IGHD1-7 IGHD1OR15-1A IGHD1OR15-1B IGHD2-21 IGHD4-11 IGHD4-17 IGHD4-23 IGHD4-4 IGHD4OR15-4A IGHD4OR15-4B IGHD5-12 IGHD5-18 IGHD5-24 IGHD5-5 IGHD5OR15-5A IGHD5OR15-5B IGHD6-13 IGHD6-19 IGHD6-25 IGHD6-6 IGHD7-27 IGHV1OR16-2 IGHVIII-22-2 KRT18P53 NMTRS-TGA3-1
RP1-66C13.2 RP11-145M9.2 RP11-157B13.10 RP11-23E10.5 RP11-324E6.8 RP11-395E19.5 RP11-432M8.4 RP11-435I10.6 RP11-467N20.8 RP11-552E4.4 RP6-166C19.17 RP6-166C19.18 RP6-166C19.20 RP6-166C19.23 RPL41P5 TRBD1 TRDD1 TRDD2 TRDD3 TSPY16P USP9YP22 USP9YP24 WI2-1043J20.1 CYP3A137P AC087651.1
GS1-388B5.8 TSPY21P RP11-483E23.12 RP11-536P16.11 CH17-184J24.5 AC087499.8 RP11-507A3.1 CTD-2057D4.2 CT47A6 RP13-177J6.1 RP13-177J6.2 RP5-1193P9.2 TRAPPC2P9 RP11-105L10.1 RP11-485B17.12 ELOCP13 RP11-42I10.3 RP1-37N7.7 CTD-2579N5.4 TSPY18P TSPY19P KRTAP9-11P RP11-1236K1.11 AC006335.10 RP5-1014O16.9
AP000351.4 GU182354.3 RP4-608O15.3 CH17-223I5.7 RP11-468N14.7 DUX4L12 RP11-790L1.3 AC137527.2 RP11-153F5.2 KRTAP5-14P AL135842.1 RP11-492L8.1 RP11-475F14.1 RPS27AP14 PRAMEF28P KSR1P1 RP11-373F14.2 REXO1L4P RP6-166C19.12 RP6-166C19.13 RP6-166C19.15 RP6-166C19.16 RP6-166C19.19 RP6-166C19.21 RP11-568A7.1
RP11-932O9.3 GU182353.5 RP11-160K17.1 RP11-726G23.8 GU182355.5 RP1-107N3.2 ELOCP5 RP1-232L24.5 PLA2G12AP2 RP11-167H9.1 RP11-657G5.2 RP11-1437A8.7 RP11-23E10.7 RP1-138A5.2 RP5-901A4.5 RP11-700E23.3 ELOCP10 ELOCP34 USP9YP8 RP13-359K18.1 RP1-209B9.2 DRAXIN AGPAT5P1 OR9G2P CTD-2194M22.1
AC007557.5 RP11-144A16.4 RP11-450H5.4 GU182352.6 AC004386.3 HERC2P8 RP11-521D12.4 NMNAT1 CTC-457E21.7 GTF2IP7 MTND5P22 WBP1LP5 RP13-34L8.8 RP11-468N14.8 AL133475.1 RBM22P7 TRIM60P10Y RP11-14J16.1 RP3-393B19.1 RP11-121C1.1 RP11-148O7.2 RP11-80F22.16 MTCO3P46 AC007274.5 AC009518.3
SCIN RP4-667H12.4 LRRC36 AC006445.1 AC007274.2 AC009121.1 HLA-DQB3 CTD-2331H12.9 TAAR7P CRPP1 MRPS17P3 RCC2P2 RP1-34L19.1 RP11-37O16.8 IGHVIII-25-1 TSPY24P RP11-484M3.5 SCN3B HMGN1P34 MTND1P1 RP11-510N19.3 ELOCP11 ELOCP16 RP11-80N2.2 ONECUT3
KIR3DX1 DEFB117 OTUD7B RP5-1021I20.7 FITM2 MEF2AP1 RP11-370P15.1 RP11-366N18.2 DACT3 HLA-N CH17-184J24.3 CH17-184J24.4 CH17-220P3.1 CH17-220P3.2 CH17-220P3.3 TSLIG3C MAS1 HERC2P5 IGKV3-34 IGHD2OR15-2A IGHD2OR15-2B RP11-380I20.2 REXO1L9P HSPE1P24 GAPDHP53
